Organism: Homo sapiens
Source: Gene Ontology annotations
Aspect: biological process
Evidence codes: IMP mutant phenotype

Genes annotated directly (2):
- CHRNA1 (cholinergic receptor nicotinic alpha 1 subunit): involved in, IMP PMID:18252226
- CHRND (cholinergic receptor nicotinic delta subunit): involved in, IMP PMID:18252226

Further genes annotated to more specific terms (35):
CA3 CCDC78 CHRNB1 CHRNE CHRNG CHUK DRD3 EEF2 GAA HSP90AA1 JSRP1 MAP1A MB MYH14 MYH3 MYH7 MYH8 PVALEF RCSD1 STAC STAC2 STAC3 SYNM TCAP TNF
TNNC1 TNNC2 TNNI1 TNNI2 TNNI3 TNNT1 TNNT3 TTN VPS35 VTI1A

GO term: musculoskeletal movement
The movement of an organism or part of an organism using mechanoreceptors, the nervous system, striated muscle and/or the skeletal system.
Identifier: GO:0050881
Parent terms: is a multicellular organismal movement; is a neuromuscular process
Child terms with annotated genes: skeletal muscle contraction (33); voluntary musculoskeletal movement (3); musculoskeletal movement, spinal reflex action (1)
